Organism: Sus scrofa
Source: Gene Ontology annotations
Aspect: biological process
Evidence codes: IBA biological aspect of ancestor; IEA electronic annotation

Genes annotated directly (1):
- MOCOS (molybdenum cofactor sulfurase): involved in, IBA; IEA

Further genes annotated to more specific terms (4):
MOCS1, GPHN, MOCS2, MOCS3

GO term: molybdopterin cofactor metabolic process
The chemical reactions and pathways involving the molybdopterin cofactor (Moco), essential for the catalytic activity of some enzymes, e.g. sulfite oxidase, xanthine dehydrogenase, and aldehyde oxidase. The cofactor consists of a mononuclear molybdenum (Mo-molybdopterin) or tungsten ion (W-molybdopterin) coordinated by one or two molybdopterin ligands.
Identifier: GO:0043545
Synonyms: Moco metabolic process; Moco metabolism; molybdopterin cofactor metabolism
Parent terms: is a organophosphate metabolic process; is a prosthetic group metabolic process
Child terms with annotated genes: Mo-molybdopterin cofactor metabolic process (5); molybdopterin cofactor biosynthetic process (5)
